TG(20:3n6/20:5(5Z,8Z,11Z,14Z,17Z)/22:5(4Z,7Z,10Z,13Z,16Z))
Homo sapiens, Harmonizome dataset HMDB Metabolites of Enzymes

Link: http://www.hmdb.ca/metabolites/HMDB53969
Set type: metabolite
Association: protein-metabolite associations by manual literature curation
Measurement: association by literature curation

Genes (34):
APOA1, APOA4, APOA5, APOB, APOC3, APOE, CD36, CEL, CES1, CETP, CPT1A, CPT1B, CPT2, DGAT1, DGAT2, LIPA, LIPC, LIPE, LIPF, LIPG, LPL, MGLL, MOGAT1, MOGAT2, MOGAT3,
MTTP, P4HB, PLB1, PNLIP, PNLIPRP1, PNLIPRP2, PNPLA3, PNPLA4, SLC27A1
